# ARHGEF5

Organism: Homo sapiens
Source: miEAA, miRTarBase mature

microRNAs (19):
- hsa-miR-744-3p
- hsa-miR-26b-5p
- hsa-miR-4423-5p
- hsa-miR-143-5p
- hsa-miR-6499-3p
- hsa-miR-3652
- hsa-miR-122-5p
- hsa-let-7b-5p
- hsa-miR-4430
- hsa-miR-3135b
- hsa-miR-891a-3p
- hsa-miR-367-5p
- hsa-miR-1267
- hsa-miR-183-5p
- hsa-miR-5693
- hsa-miR-5698
- hsa-miR-504-3p
- hsa-miR-8057
- hsa-miR-6501-5p
